collagen biosynthetic process
Canis lupus familiaris, Gene Ontology annotations

The chemical reactions and pathways resulting in the formation of collagen, any of a group of fibrous proteins of very high tensile strength that form the main component of connective tissue in animals. Collagen is highly enriched in glycine (some regions are 33% glycine) and proline, occurring predominantly as 3-hydroxyproline (about 20%).

Identifier: GO:0032964
Synonyms: collagen anabolism; collagen biosynthesis; collagen formation; collagen synthesis
Parent terms: is a biosynthetic process; is a collagen metabolic process
Aspect: biological process
Evidence codes: IBA biological aspect of ancestor; IEA electronic annotation

Genes annotated directly (1):
- TMEM131 (transmembrane protein 131): involved in, IBA; IEA

Genes annotated directly: involved in, IEA (6):
P3H3, TRAPPC8, COL1A1, P3H4, PLOD2, RCN3
